Curated Gene Ontology annotations of one organism
Evidence codes: EXP inferred from experiment; IDA direct assay; ISS sequence or structural similarity

peptidase activity (molecular function, GO:0008233)
- tcdA (Toxin A): enables, IDA PMID:17334356

protein O-acetylglucosaminyltransferase activity (molecular function, GO:0097363)
- tcdA: enables, IDA PMID:8810274; enables, IDA PMID:16157585

toxin activity (molecular function, GO:0090729)
- tcdA: enables, IDA PMID:8810274

extracellular region (cellular component, GO:0005576)
- tcdA: located in, ISS

host cell plasma membrane (cellular component, GO:0020002)
- tcdA: located in, ISS

negative regulation of GTPase activity (biological process, GO:0034260)
- tcdA: involved in, IDA PMID:8810274

negative regulation of Rho protein signal transduction (biological process, GO:0035024)
- tcdA: involved in, IDA PMID:8810274

positive regulation of actin filament depolymerization (biological process, GO:0030836)
- tcdA: involved in, IDA PMID:8810274

protein autoprocessing (biological process, GO:0016540)
- tcdA: involved in, IDA PMID:17334356

symbiont-mediated perturbation of host small GTPase-mediated signal transduction (biological process, GO:0044082)
- tcdA: involved in, EXP PMID:11035748

Organism: Clostridium novyi
